GO term: plasma membrane phospholipid scrambling
Species: Candida albicans SC5314
Database: Gene Ontology annotations
Description: The movement of a population of phospholipid molecules from one leaflet of the plasma membrane bilayer to the opposite leaflet, resulting in loss of lipid asymmetry and surface exposure of phosphatidylserine (PS) and phosphatidylethanolamine (PE).
Identifier: GO:0017121
Synonyms: PL scrambling
Parent terms: is a plasma membrane organization; is a phospholipid translocation
Aspect: biological process
Evidence codes: IBA biological aspect of ancestor; IEA electronic annotation

Genes annotated directly (1):
- CAALFM_C504420WA (uncharacterized protein): acts upstream of or within, IEA | involved in, IBA
